Organism: Caenorhabditis elegans
Source: WormEnrichr library Coexpression Predicted GO Biological Process 2018
Set type: genes predicted for the term from their co-expression with genes already linked to it

Genes (200):
abi-1, acl-11, acl-8, acly-2, air-1, aka-1, algn-8, ani-1, apx-1, arl-8, atx-3, C01F1.6, C04B4.2, C33A11.2, C36A4.4, ccr-4, ccz-1, cdc-25.1, cdc-42, cdc-48.1, cdk-2, ced-2, cept-2, cgh-1, chin-1,
chk-1, chl-1, clk-2, cpar-1, cpb-3, cpg-1, cpg-2, cyb-2.1, cyb-2.2, cye-1, cyld-1, cyp-31A2, cyp-31A3, dab-1, daf-18, dagl-2, daz-1, dna-2, dog-1, dro-1, dscc-1, efa-6, egg-4, egg-5, eif-2Bdelta,
eipr-1, elli-1, exo-3, exos-4.2, F26F2.7, F30F8.9, fem-2, fsn-1, gex-3, gfat-1, gfat-2, gla-3, gld-1, gld-3, gld-4, glp-1, gpd-1, gpd-4, grld-1, gtf-2H3, hat-1, hcp-1, him-1, his-74, hmg-12,
hmp-2, hpo-9, hpr-17, hrde-1, hrpk-1, hxk-1, icp-1, ife-3, ikke-1, ima-1, ima-2, K12D12.5, kca-1, kin-4, lat-1, let-711, let-99, lin-36, lin-41, lin-54, lst-4, M04F3.5, marc-3, meg-1, meg-2,
mex-1, mex-5, mex-6, mlst-8, mre-11, mrp-4, mrp-7, msh-6, mtm-6, mut-7, nfx-1, nish-1, nmy-2, nos-1, nos-3, npp-14, npp-7, npp-9, nprl-3, ntl-9, num-1, oma-2, ooc-3, orc-1, par-3,
pas-1, pfn-1, pgap-1, pie-1, pig-1, plst-1, pold-1, pos-1, pqn-51, ptr-2, puf-3, puf-5, puf-6, puf-8, pup-2, pygl-1, pyk-1, ran-3, rcor-1, rga-3, rme-2, rml-1, rnp-8, rpt-1, samp-1,
sao-1, scc-1, scc-3, sel-11, sel-5, sep-1, sgt-1, slfl-5, snpc-1.2, spd-1, spe-39, spk-1, spn-4, sqv-1, sqv-2, sqv-5, sqv-7, srdf-3, sup-17, swah-1, T05H10.1, taf-2, taf-6.2, tbc-2, tbc-20,
tbcd-1, tdc-1, tdpt-1, tsen-54, uba-1, unc-59, unc-71, usip-1, vab-1, vacl-14, vbh-1, vha-7, vps-35, wago-4, wdr-20, wee-1.3, xpa-1, Y54E10BR.2, Y57A10A.31, zif-1, zipt-11, zipt-7.1, zwl-1, zyg-11, zyg-9

Gene set: positive regulation of synapse disassembly (GO:1905808)
